Gene list: Abnormal Learning/Memory/Conditioning MP:0002063
Species: Mus musculus
Database: Enrichr library MGI Mammalian Phenotype Level 4 2024
Set type: genes associated with a phenotype
Resource: http://www.informatics.jax.org/

Genes (61):
Lepr Camk4 Hcn1 Rps6ka3 Rorb Nr2e1 Disc1 Cnr1 Nos3 Mid1 Gsk3b Cacna1b Htt Fmr1 Src Mdk Nrcam Crhr1 Neto1 Nlgn3 Fa2h Cplx2 Per1 Csf1r Tardbp
Adra1b Shank2 Arsg Ubr1 Zfp521 Timp3 Ghr Dlg4 Arhgap11a Idua Ptma Prex1 Jakmip1 Skap2 Gnai1 Pah Shank3 Tlr3 Ksr1 Pde4b Dlgap4 Oprl1 App Ube3a Fosb
Hdc Il6 Th Npas2 Icam5 Mbd5 Chst10 Limk1 Adgrb1 Pak3 Kcnab2
